# negative regulation of G2/MI transition of meiotic cell cycle

Organism: Gallus gallus
Source: Gene Ontology annotations
Aspect: biological process
Evidence codes: IBA biological aspect of ancestor

Any signaling pathway that decreases or inhibits the activity of a cell cycle cyclin-dependent protein kinase to modulate the switch from G2 phase to MI phase of the meiotic cell cycle.

Genes annotated directly (3):
- LOC426385 (serine/threonine kinase 35-like): involved in, IBA
- PDIK1L (PDLIM1 interacting kinase 1 like): involved in, IBA
- STK35 (serine/threonine kinase 35): involved in, IBA

Identifier: GO:0110031
Parent terms: is a regulation of G2/MI transition of meiotic cell cycle; is a negative regulation of meiotic cell cycle phase transition; is a negative regulation of cell cycle G2/M phase transition
Regulates: negatively regulates G2/MI transition of meiotic cell cycle
